GO term: ethylene biosynthetic process
Species: Gallus gallus
Database: Gene Ontology annotations
Description: The chemical reactions and pathways resulting in the formation of ethylene (C2-H4, ethene), a simple hydrocarbon gas that can function in plants as a growth regulator.
Identifier: GO:0009693
Synonyms: ethene biosynthesis; ethene biosynthesis from L-methionine; ethene biosynthetic process; ethene biosynthetic process from L-methionine; ethylene anabolism; ethylene biosynthesis
Parent terms: is a ethylene metabolic process; is a alkene biosynthetic process
Aspect: biological process
Evidence codes: IEA electronic annotation

Genes annotated directly (1):
- ACCSL (1-aminocyclopropane-1-carboxylate synthase homolog (inactive) like): involved in, IEA
